Fas signaling pathway
Bos taurus, Gene Ontology annotations

The series of molecular signals initiated by the binding of a ligand to a Fas receptor on the surface of the cell, and ending with the regulation of a downstream cellular process, e.g. transcription. Fas is a death domain-containing member of the tumor necrosis factor receptor (TNFR) superfamily.

Identifier: GO:0036337
Synonyms: Apo-1 signaling pathway; CD95 signaling pathway; Fas receptor signaling pathway; FasR signaling pathway
Parent terms: is a cell surface receptor signaling pathway
Aspect: biological process
Evidence codes: IBA biological aspect of ancestor; IEA electronic annotation

Genes annotated directly (2):
- CASP8AP2 (caspase 8 associated protein 2): involved in, IBA
- FAF1 (Fas associated factor 1): involved in, IEA
